absent pulmonary trunk
Mus musculus, Mouse Genome Informatics, Mammalian Phenotype annotations of single-gene genotypes

absence of the region of the pulmonary artery that arises from the right ventricle to the division of the right and left pulmonary artery

Identifier: MP:0010657
Parent terms: is a abnormal pulmonary trunk morphology

Genes whose perturbation gives this phenotype (1):
- Chrd (chordin): Chrd<tm1Emdr>/Chrd<tm1Emdr> PMID:12810603
